Organism: Homo sapiens
Source: Harmonizome dataset GO Biological Process Annotations 2015
Set type: biological process

Genes (11):
- PRKCD (protein kinase C delta)
- AGT (angiotensinogen)
- SOD1 (superoxide dismutase 1)
- CRP (C-reactive protein)
- AATF (apoptosis antagonizing transcription factor)
- SYK (spleen associated tyrosine kinase)
- ACP5 (acid phosphatase 5, tartrate resistant)
- GSTP1 (glutathione S-transferase pi 1)
- F2RL1 (F2R like trypsin receptor 1)
- EGFR (epidermal growth factor receptor)
- TGFB1 (transforming growth factor beta 1)

Gene set: regulation of superoxide anion generation
Any process that modulates the frequency, rate or extent of enzymatic generation of superoxide by a cell. (Gene Ontology, GO_0032928)
Link: http://amigo.geneontology.org/amigo/term/GO:0032928
